pyridoxal 5'-phosphate salvage
Canis lupus familiaris, Gene Ontology annotations

Any process that generates pyridoxal 5'-phosphate, the active form of vitamin B6, from derivatives of it without de novo synthesis.

Identifier: GO:0009443
Synonyms: pyridoxal 5' phosphate salvage
Parent terms: is a pyridoxal 5'-phosphate biosynthetic process; is a metabolic compound salvage
Aspect: biological process
Evidence codes: IBA biological aspect of ancestor; IEA electronic annotation

Genes annotated directly (1):
- PDXK (pyridoxal kinase): involved in, IEA; IBA
